# DMRT3 (doublesex and mab-3 related transcription factor 3)

Organism: Homo sapiens
Source: ChEA3 tissue library, heart
Content: genes co-expressed with the factor in samples of this tissue

Co-expressed genes (300):
GPR87, MAGEA3, PCMTD1P7, RPL31P63, ST13P12, SDR16C5, DMRT1, RPL23AP31, HOXD13, PRAC1, CRH, CIMIP2A, AC133965.1, H3-5, NEUROD1, LYPD4, RP11-179A10.2, RP11-758I14.3, GSTA3, RPL10AP6, NKAIN4, FSCN3, RP11-356M20.2, PITX1, ATP12A,
TPM4P1, FOXQ1, HOXA13, AC005795.1, CCDC74BP1, RPL23AP61, APOC1P1, NODAL, TBCAP1, RP11-329N22.2, RP1-296G17.3, TTC22, DMRTA2, EME1, AC009502.1, CST4, B3GNT4, CLDN10, HPCA, RPL23AP38, SH2D7, MED15P9, KMO, RPS2P7, OR7E35P,
RNASEK-C17orf49, FGFBP1, RPS19, CATSPERH, CAPN12, RP11-290O12.1, RSPO2, SLC19A1, CTD-2192J16.22, UNC93A, EIF5AL1, AC009245.3, SNX6P1, RP11-341N2.5, CLUL1, LDLRAD2, RP11-38O23.4, SNX22, RSPH9, RPL23AP46, RNF39, NAP1L1P3, DLX6, RAD9A, NEUROD2,
MMACHC, RPLP1, SST, DLX4, RPL23AP57, RPL37A, GTF2IRD1P1, DEFA6, ERN2, CXCL14, DEGS2, TFAP2A, CTB-96E2.2, DDTL, RPS6P22, NACA4P, RP11-312J18.5, GPR37L1, CLDN22, ATP6V1C2, S100Z, GPR83, DOC2A, P2RY11, SCML2P1,
S100A14, TMEM92, CENPW, MTATP8P1, GRIN3B, RP11-468E2.2, RPS23, CMTM7, WNT16, RPL12P13, RP3-393E18.1, RPS28, HMGB1P47, SNRPF, CENATAC, SLC6A15, PABPC3, B3GAT2, C1orf56, DLX5, PSMC1P10, CABP7, RPSAP48, ZBED2, RPL31P11,
FGF23, RP1-292B18.1, KLLN, GATC, RP11-849F2.10, PROSER2, P2RX5-TAX1BP3, POU5F1B, OCIAD2, TNFSF15, HPGD, XCL1, CCDC152, NLRP8, SLC30A8, CNTD1, BAIAP3, FOXP3, HOXC11, PHLDA2, BRF2, GS1-309P15.4, KRT18P23, RPS27A, SYCE1L,
RASGEF1A, RPL17-C18orf32, RP11-734E19.1, ZNF736P9Y, GS1-393G12.13, NECTIN4, PDZD7, RPS14, TBCA, HMGB1P5, PFDN4, PDGFA, SNRPB2, LRRC75A, TXNDC17, RPL36A, RP11-972K6.1, SYCP3, RPL38, AC007906.1, CLEC1B, TOMM20L, MC5R, PCMTD1P2, RP11-1099M24.7,
C19orf33, HOXD11, NOG, CALY, RPS2P55, RPA3, EGFL8, TRMT112, RP11-350G24.2, ARG2, CTSE, EGFL6, PRICKLE4, PHOX2A, RPL34, NCR1, BEX5, C5orf63, KCNK12, DPP10, TNIP3, GCC1, GDF3, XAGE2, EIF2S2P3,
GATA3, NR1I3, RPS3AP46, RP11-529J17.3, NUDT17, RP11-804M7.1, RPL37, FUNDC2P2, RPS21, PTRHD1, NUCKS1P1, RP11-297L17.6, TREH, TMEM229A, PLD4, RP11-561B11.2, HMGN1P38, RP11-324H7.1, GGACT, AL928654.7, PNRC2P1, RPS10P20, SEM1, DPPA3, TNP1,
RIMS2, DLX3, AP000568.2, SPAG8, RP11-112J1.1, PCDHA1, AMZ2P1, EEF1A1P25, TVP23A, ARID3A, ECEL1P2, CTD-2302E22.1, UGT1A8, CTD-2062F14.2, CLVS1, RPL41, RP11-400K9.1, RPL31, CASKIN1, FGF20, NSUN5P2, SNRPG, RPL18AP16, RPL35A, CAMLG,
CORO2A, RPL31P61, AGBL5, MARVELD2, HOXC13, PCDHA12, OXGR1, BCL11B, PLAC8, RPL27A, MCMDC2, RPS7P11, GLCCI1, RP11-366M4.1, PRSS16, AJAP1, SOWAHA, PCDH11Y, RNASE9, NSUN5, RP11-435I10.4, KRT18P11, EMX1, KCNH8, GPR62,
TFPI2, CNFN, RGS10, KLRG2, EPSTI1, RPS26, RPS6P12, OR10W1, KARS1P3, SUPT3H, RP11-367E12.4, RPS27P29, RUMY4, CCN6, PKIB, KLK2, GGTLC2, BOLA2, FOXJ1, PTCD1, USP9YP4, HSH2D, PAGE4, TMEM200B, PCDH8
